microRNA set: CENPF
Species: Homo sapiens
Database: miEAA, miRTarBase mature

microRNAs (12):
hsa-miR-1-3p, hsa-miR-122-5p, hsa-miR-1226-3p, hsa-miR-148a-5p, hsa-miR-16-5p, hsa-miR-192-5p, hsa-miR-205-5p, hsa-miR-215-5p, hsa-miR-373-3p, hsa-miR-375-3p, hsa-miR-877-5p, hsa-miR-93-3p
